Gene list: MP_ABNORMAL_FAT_PAD_MORPHOLOGY
Species: Mus musculus
Database: MSigDB 2026.2.Mm, Mammalian Phenotype Ontology
Description: any structural anomaly of the encapsulated adipose tissue
Exact source: MP:0005334

Members (305):
Or4m1, Lpin1, Gt(ROSA)26Sor, Slc2a4, Kmt2b, Bscl2, Serpine1, Plscr3, Pgf, Slc27a5, Lgals12, Abhd15, Opa3, Gpr61, Prkab1, Ccdc3, Ppargc1b, Tnn, Mpg, Rxfp4, G0s2, Pnrc2, Lmna, Sprtn, Sh3pxd2b,
Zeb1, Pcsk1, Cdkn1c, Wrn, Atf4, Fmo5, Pttg1, Clec2h, Cyp4x1, Rps6kb1, Coprs, Lncenc1, Phf2, Arv1, Thra, Mfap2, Cebpd, Hsd11b1, Cav1, Prlh, Agpat2, Fhip2b, Plin3, Mstn, Ppp1r3g,
Adrb2, Terf2ip, Anxa1, Tnf, Ncor1, Rmi1, Unc5c, Oma1, Asap1, Ppard, Nbea, Npc1, Ppargc1a, Brd2, Pde3b, Lhcgr, Traj18, Npr3, Prxl2a, Alkal2, Nucks1, Eif4h, Slc5a10, Adig, Lpl,
Ntrk2, Oca2, Dgat1, Tsn, Npy, Adrb3, Ceacam2, Mpzl3, Plaat3, Lipe, Tgfbr2, Asah1, Hrc, Ptpn11, Vldlr, Hint2, Acer1, Serpina12, Tmem18, Rbm38, Gpam, Prcp, Agr2, Bcat2, Npy6r,
Agt, Dusp1, Psip1, Rbl1, C1ql4, Agtr2, Acot13, Gpr12, Cidec, Mtfmt, Gcgr, Nr2c2, Htr2c, Cdkal1, Nr1h4, Zfp467, a, Lpin2, Npy4r, Fabp2, Rapgef3, Akr1b7, Ccl2, Atp5if1, Mapk8,
Adipoq, Aqp7, Prdx3, Prdx5, Actb, Arrdc3, Lipa, Cd36, Ptgs2, Sirt7, Eif4ebp1, Lgr4, Atxn2, Npy5r, Samd4, Mmp19, Sln, Rln3, Gng3, Ap1s2, Lep, Zg16, Klf3, Pck1, Alkbh7,
Plvap, Bmal1, Rps9, Edar, Lepr, Npy2r, Apol6, Sik3, Nos3, C3ar1, Gpd2, Pik3c2g, Serpina3c, Plekhn1, Hif1an, Gnas, Stat5a, Pomc, Tlr2, Map3k14, Pik3r1, Fstl3, Selenov, Kdm3a, Fshr,
Otp, Ddit4l, Tlr4, Adipor2, Esrra, Socs2, Pitpna, Vgf, Fgf10, Csf2, Net1, Pla2g1b, Trp53inp1, Maf1, Aida, Jund, Dlk1, Apoe, Selenom, Npy1r, Prox1, Ppara, Sat1, Tbc1d4, Npffr2,
Insig1, Drd2, Mss51, Ldlr, Ucp3, Mecp2, Cideb, Bag3, Cdkn1a, Gfra2, Ace, Cebpb, Ccdc92, Abhd11, Prlr, Brs3, Ehd2, Sirt1, Sertad2, Khk, Mc4r, Slurp2, Taf7l, Retsat, Fgf21,
Cyth3, Rdh1, Itprid2, Atp6ap2, Pnpla2, Bbs2, Prmt7, Hgsnat, Agpat1, Chrm3, Sgms2, C1qtnf2, Leprot, Vcpip1, Hdc, Cdkn1b, Lactb2, Pde10a, Ghr, Ptpn1, Stat5b, Cebpa, Sra1, Id2, Tnks,
Clcn3, Agtrap, Manf, Plin2, Zfp217, Bbs12, Esr1, Twist2, Dmd, Ccny, Dok1, Bbs1, Plscr1, Eif3m, Il18, Foxp2, Ffar3, Chaserr, Ppa1, Kbtbd2, Fto, Mlxipl, Bub1b, Crbn, Gpr45,
Rcan2, Adrm1, Gpat3, Pon3, Cspg4, Wdr13, Ncoa3, Slc30a5, Plin1, Pyy, Gdf15, Mbd5, Angptl3, Cyp19a1, Retnlb, Pparg, Ank2, Kcnj11, Dnm3os, Alox5, Ncor2, C1qtnf1, Il1r1, Trib1, Tlr5,
Dhcr24, Iah1, Osmr, Trpv1, Cbl
